Organism: Homo sapiens
Source: miEAA, GO Annotations indirect mature

microRNAs (87):
hsa-miR-6849-3p, hsa-miR-4784, hsa-miR-3151-5p, hsa-miR-185-5p, hsa-miR-491-5p, hsa-miR-6799-5p, hsa-miR-4751, hsa-miR-4664-5p, hsa-miR-516a-3p, hsa-miR-3191-5p, hsa-miR-4524a-3p, hsa-miR-4524b-3p, hsa-miR-335-5p, hsa-miR-599, hsa-miR-6804-5p, hsa-miR-6833-3p, hsa-miR-4716-5p, hsa-miR-516b-3p, hsa-miR-221-5p, hsa-miR-134-3p, hsa-miR-1273h-5p, hsa-miR-6720-5p, hsa-miR-149-3p, hsa-miR-4447, hsa-miR-6832-5p,
hsa-miR-4728-5p, hsa-miR-6779-5p, hsa-miR-4781-3p, hsa-miR-6819-5p, hsa-miR-3689a-3p, hsa-miR-6766-5p, hsa-miR-6796-5p, hsa-miR-6809-3p, hsa-miR-3150b-3p, hsa-miR-6728-3p, hsa-miR-122-5p, hsa-miR-3689b-3p, hsa-miR-4254, hsa-miR-3161, hsa-miR-4425, hsa-miR-4651, hsa-miR-1292-3p, hsa-miR-3128, hsa-miR-4644, hsa-miR-6512-3p, hsa-miR-7162-5p, hsa-miR-411-5p, hsa-miR-4472, hsa-miR-6756-5p, hsa-miR-7106-5p,
hsa-miR-3690, hsa-miR-4768-5p, hsa-miR-6780a-5p, hsa-miR-508-5p, hsa-miR-30b-3p, hsa-miR-2115-5p, hsa-miR-3689c, hsa-miR-6785-5p, hsa-miR-6742-5p, hsa-miR-342-5p, hsa-miR-4306, hsa-miR-6856-5p, hsa-miR-766-3p, hsa-miR-1233-5p, hsa-miR-6778-5p, hsa-miR-6737-5p, hsa-miR-6758-5p, hsa-miR-8073, hsa-miR-6812-5p, hsa-let-7b-5p, hsa-miR-27b-3p, hsa-miR-4252, hsa-miR-765, hsa-miR-6883-5p, hsa-miR-711,
hsa-miR-7154-3p, hsa-miR-197-3p, hsa-miR-3147, hsa-miR-196a-3p, hsa-miR-504-3p, hsa-miR-4793-3p, hsa-miR-6747-5p, hsa-miR-4438, hsa-miR-6823-5p, hsa-miR-608, hsa-miR-6721-5p, hsa-miR-7703

microRNA set: aflatoxin metabolic process (GO:0046222)
